Cell type: CD16+ monocyte, Brain
Species: Mus musculus
Database: CellMarker 2.0
Cell Ontology: CL:0002397
Papers: Benchmarking atlas-level data integration in single-cell genomics. Nature methods 2021 (PMID 34949812)
Tissue: Brain
Condition: normal

Marker genes (1):
- Fcgr4 (Fc receptor, IgG, low affinity IV): experiment (PMID 34949812)
